Organism: Xenopus tropicalis
Source: Gene Ontology annotations
Aspect: molecular function
Evidence codes: IBA biological aspect of ancestor

Genes annotated directly (2):
- slc35d2 (solute carrier family 35 (UDP-GlcNAc/UDP-glucose transporter), member D2): enables, IBA
- slc35d1 (solute carrier family 35 member D1): enables, IBA

GO term: UDP-N-acetylgalactosamine transmembrane transporter activity
Enables the transfer of a N-acetylgalactosamine from one side of a membrane to the other. N-acetylgalactosamine is a substance composed of N-acetylgalactosamine, a common structural unit of oligosaccharides, in glycosidic linkage with uridine diphosphate.
Identifier: GO:0005463
Parent terms: is a pyrimidine nucleotide-sugar transmembrane transporter activity
